Organism: Homo sapiens
Source: Harmonizome dataset Pathway Commons Protein-Protein Interactions
Set type: interacting protein
Association: protein-protein associations from low-throughput or high-throughput protein-protein interaction data
Measurement: association by data aggregation

Genes (139):
- VPS33B (VPS33B late endosome and lysosome associated)
- KSR1 (kinase suppressor of ras 1)
- TPD52L1 (TPD52 like 1)
- STAM (signal transducing adaptor molecule)
- RAPGEF6 (Rap guanine nucleotide exchange factor 6)
- CEP170B (centrosomal protein 170B)
- SAMD4B (sterile alpha motif domain containing 4B)
- BAD (BCL2 associated agonist of cell death)
- SRGAP2 (SLIT-ROBO Rho GTPase activating protein 2)
- IRS4 (insulin receptor substrate 4)
- PLEKHA5 (pleckstrin homology domain containing A5)
- RAB11FIP1 (RAB11 family interacting protein 1)
- RAF1 (Raf-1 proto-oncogene, serine/threonine kinase)
- PUM1 (pumilio RNA binding family member 1)
- EIF4E2 (eukaryotic translation initiation factor 4E family member 2)
- SACK1B (scaffolding CK1 anchoring protein B)
- AMPD2 (adenosine monophosphate deaminase 2)
- CDC42EP1 (CDC42 effector protein 1)
- EDC3 (enhancer of mRNA decapping 3)
- RAB11FIP2 (RAB11 family interacting protein 2)
- GIGYF1 (GRB10 interacting GYF protein 1)
- DENND1A (DENN domain containing 1A)
- R3HDM2 (R3H domain containing 2)
- NAV1 (neuron navigator 1)
- YWHAB (tyrosine 3-monooxygenase/tryptophan 5-monooxygenase activation protein beta)
- YWHAQ (tyrosine 3-monooxygenase/tryptophan 5-monooxygenase activation protein theta)
- PARP8 (poly(ADP-ribose) polymerase family member 8)
- YWHAE (tyrosine 3-monooxygenase/tryptophan 5-monooxygenase activation protein epsilon)
- HDAC5 (histone deacetylase 5)
- TANC2 (tetratricopeptide repeat, ankyrin repeat and coiled-coil containing 2)
- DDX6 (DEAD-box helicase 6)
- YWHAZ (tyrosine 3-monooxygenase/tryptophan 5-monooxygenase activation protein zeta)
- HGS (hepatocyte growth factor-regulated tyrosine kinase substrate)
- NCKIPSD (NCK interacting protein with SH3 domain)
- RASAL2 (RAS protein activator like 2)
- PFKFB2 (6-phosphofructo-2-kinase/fructose-2,6-biphosphatase 2)
- SH3RF1 (SH3 domain containing ring finger 1)
- BAIAP2 (BAR/IMD domain containing adaptor protein 2)
- TP53BP2 (tumor protein p53 binding protein 2)
- GRIP1 (glutamate receptor interacting protein 1)
- NELFA (negative elongation factor complex member A)
- SFN (stratifin)
- PAK4 (p21 (RAC1) activated kinase 4)
- HDAC7 (histone deacetylase 7)
- CEP170 (centrosomal protein 170)
- TBC1D22A (TBC1 domain family member 22A)
- CLASP2 (cytoplasmic linker associated protein 2)
- SH3PXD2A (SH3 and PX domains 2A)
- DENND4C (DENN domain containing 4C)
- MAST2 (microtubule associated serine/threonine kinase 2)
- LARP1 (La ribonucleoprotein 1, translational regulator)
- EPB41L3 (erythrocyte membrane protein band 4.1 like 3)
- ARHGEF2 (Rho/Rac guanine nucleotide exchange factor 2)
- PPFIBP1 (PPFIB scaffold protein 1)
- MARK1 (microtubule affinity regulating kinase 1)
- PTPN13 (protein tyrosine phosphatase non-receptor type 13)
- CDK18 (cyclin dependent kinase 18)
- CRTC2 (CREB regulated transcription coactivator 2)
- PLEKHA7 (pleckstrin homology domain containing A7)
- CDK16 (cyclin dependent kinase 16)
- CDC25C (cell division cycle 25C)
- NELFB (negative elongation factor complex member B)
- GARRE1 (granule associated Rac and RHOG effector 1)
- PPFIA1 (PPFI scaffold protein A1)
- TBC1D5 (TBC1 domain family member 5)
- CBL (Cbl proto-oncogene)
- LUZP1 (leucine zipper protein 1)
- SIPA1L3 (signal induced proliferation associated 1 like 3)
- BLTP3B (bridge-like lipid transfer protein family member 3B)
- ZFP36L2 (ZFP36 like 2 zinc finger CCCH-type)
- IRS2 (insulin receptor substrate 2)
- GIGYF2 (GRB10 interacting GYF protein 2)
- DOCK11 (dedicator of cytokinesis 11)
- NF1 (neurofibromin 1)
- USP54 (ubiquitin specific peptidase 54)
- PPM1H (protein phosphatase, Mg2+/Mn2+ dependent 1H)
- TBC1D22B (TBC1 domain family member 22B)
- SHROOM3 (shroom family member 3)
- HDAC4 (histone deacetylase 4)
- TTC28 (tetratricopeptide repeat domain 28)
- KLC2 (kinesin light chain 2)
- PHLDB2 (pleckstrin homology like domain family B member 2)
- ABLIM1 (actin binding LIM protein 1)
- PPP2R5D (protein phosphatase 2 regulatory subunit B'delta)
- MARK3 (microtubule affinity regulating kinase 3)
- TBC1D1 (TBC1 domain family member 1)
- USP8 (ubiquitin specific peptidase 8)
- RALGPS2 (Ral GEF with PH domain and SH3 binding motif 2)
- SH3RF3 (SH3 domain containing ring finger 3)
- MARK2 (microtubule affinity regulating kinase 2)
- RICTOR (RPTOR independent companion of MTOR complex 2)
- DMTN (dematin actin binding protein)
- PIK3C2A (phosphatidylinositol-4-phosphate 3-kinase catalytic subunit type 2 alpha)
- MAP2K1 (mitogen-activated protein kinase kinase 1)
- FOXO3 (forkhead box O3)
- WNK1 (WNK lysine deficient protein kinase 1)
- YWHAH (tyrosine 3-monooxygenase/tryptophan 5-monooxygenase activation protein eta)
- KIAA0930 (KIAA0930)
- REEP4 (receptor accessory protein 4)
- SHKBP1 (SH3KBP1 binding protein 1)
- MTREX (Mtr4 exosome RNA helicase)
- YWHAG (tyrosine 3-monooxygenase/tryptophan 5-monooxygenase activation protein gamma)
- ZCCHC8 (zinc finger CCHC-type containing 8)
- TSC2 (TSC complex subunit 2)
- PKP2 (plakophilin 2)
- CLASP1 (cytoplasmic linker associated protein 1)
- GAPVD1 (GTPase activating protein and VPS9 domains 1)
- KIAA1671 (KIAA1671)
- CRTC3 (CREB regulated transcription coactivator 3)
- MTMR12 (myotubularin related protein 12)
- DENND4A (DENN domain containing 4A)
- TBC1D4 (TBC1 domain family member 4)
- CYFIP2 (cytoplasmic FMR1 interacting protein 2)
- KIF1B (kinesin family member 1B)
- LIMA1 (LIM domain and actin binding 1)
- BRAF (B-Raf proto-oncogene, serine/threonine kinase)
- SORBS2 (sorbin and SH3 domain containing 2)
- R3HDM1 (R3H domain containing 1)
- PI4KB (phosphatidylinositol 4-kinase beta)
- AGAP3 (ArfGAP with GTPase domain, ankyrin repeat and PH domain 3)
- SORBS1 (sorbin and SH3 domain containing 1)
- KIF1C (kinesin family member 1C)
- KLC4 (kinesin light chain 4)
- NADK (NAD kinase)
- RTKN (rhotekin)
- VIPAS39 (VPS33B interacting protein, apical-basolateral polarity regulator, spe-39 homolog)
- CCDC6 (coiled-coil domain containing 6)
- NCKAP1 (NCK associated protein 1)
- CAMKK1 (calcium/calmodulin dependent protein kinase kinase 1)
- CYLD (CYLD lysine 63 deubiquitinase)
- PTPN14 (protein tyrosine phosphatase non-receptor type 14)
- STK3 (serine/threonine kinase 3)
- ARAF (A-Raf proto-oncogene, serine/threonine kinase)
- EXO1 (exonuclease 1)
- MAP3K2 (mitogen-activated protein kinase kinase kinase 2)
- LMO7 (LIM domain 7)
- CDK17 (cyclin dependent kinase 17)
- MAP2K2 (mitogen-activated protein kinase kinase 2)
- TRIM32 (tripartite motif containing 32)

Gene list: SAMD4A
sterile alpha motif domain containing 4A. Sterile alpha motifs (SAMs) in proteins such as SAMD4A are part of an RNA-binding domain that functions as a posttranscriptional regulator by binding to an RNA sequence motif known as the Smaug recognition element, which was named after the Drosophila Smaug protein (Baez and Boccaccio, 2005 [PubMed 16221671]).[supplied by OMIM, Mar 2008] (NCBI Entrez Gene Database, 23034)
Link: http://www.ncbi.nlm.nih.gov/gene/23034
